microRNA set: UAUAAAG
Species: Mus musculus
Database: miEAA, miRBase Seed family mature

microRNAs (1):
- mmu-miR-340-5p
